Compound: PD233373
Species: Homo sapiens
Database: Probes & Drugs

Targets (8):
- FFP: biochemical pActivity 4.95
- PTPN11 (protein tyrosine phosphatase non-receptor type 11): biochemical pActivity 5.74
- DUSP3 (dual specificity phosphatase 3): biochemical pActivity 6.14
- FTL (ferritin light chain): biochemical pActivity 4.85
- ALDOA (aldolase, fructose-bisphosphate A): biochemical pActivity 4.6
- HPGD (15-hydroxyprostaglandin dehydrogenase): biochemical pActivity 4.5
- ALDH1A1 (aldehyde dehydrogenase 1 family member A1): biochemical pActivity 4.4
- FBXO3 (F-box protein 3): biochemical pActivity 4.55
